Disease: Blastocyst Disintegration
Species: Homo sapiens
Database: DisGeNET, curated associations
UMLS: C0012684
Class: Pathologic Function

Associated genes (7):
- GRK2 (G protein-coupled receptor kinase 2): score 0.30; CTD; 1 papers
- SLC31A1 (solute carrier family 31 member 1): score 0.30; CTD; 1 papers
- GPX4 (glutathione peroxidase 4): score 0.30; CTD; 1 papers
- LIF (LIF interleukin 6 family cytokine): score 0.30; CTD; 1 papers
- UBE2N (ubiquitin conjugating enzyme E2 N): score 0.30; CTD; 1 papers
- PARG (poly(ADP-ribose) glycohydrolase): score 0.30; CTD; 1 papers
- LCMT1 (leucine carboxyl methyltransferase 1): score 0.30; CTD; 1 papers
